Organism: Homo sapiens
Source: DSigDB
Evidence: Therapeutic Target Database

Multitarget (6):
- AKT1 (AKT serine/threonine kinase 1)
- AKT2 (AKT serine/threonine kinase 2)
- AKT3 (AKT serine/threonine kinase 3)
- EGFR (epidermal growth factor receptor)
- ERBB2 (erb-b2 receptor tyrosine kinase 2)
- ERBB4 (erb-b2 receptor tyrosine kinase 4)

Inhibitor (6):
- AKT1 (AKT serine/threonine kinase 1)
- AKT2 (AKT serine/threonine kinase 2)
- AKT3 (AKT serine/threonine kinase 3)
- EGFR (epidermal growth factor receptor)
- ERBB2 (erb-b2 receptor tyrosine kinase 2)
- ERBB4 (erb-b2 receptor tyrosine kinase 4)

Drug s (6):
- AKT1 (AKT serine/threonine kinase 1)
- AKT2 (AKT serine/threonine kinase 2)
- AKT3 (AKT serine/threonine kinase 3)
- EGFR (epidermal growth factor receptor)
- ERBB2 (erb-b2 receptor tyrosine kinase 2)
- ERBB4 (erb-b2 receptor tyrosine kinase 4)

Compound: Canertinib dihydrochloride
